Organism: Homo sapiens
Source: miEAA, miRTarBase mature

microRNAs (25):
hsa-miR-6881-3p, hsa-miR-6734-3p, hsa-miR-4723-3p, hsa-miR-6780a-3p, hsa-miR-3925-3p, hsa-miR-4450, hsa-miR-4469, hsa-miR-6823-3p, hsa-miR-6749-3p, hsa-miR-766-3p, hsa-miR-6783-5p, hsa-miR-4639-3p, hsa-miR-6791-3p, hsa-miR-6769b-3p, hsa-miR-7110-3p, hsa-miR-6794-3p, hsa-miR-26b-5p, hsa-miR-7111-3p, hsa-miR-335-5p, hsa-miR-5193, hsa-miR-6829-3p, hsa-miR-6824-5p, hsa-miR-2114-3p, hsa-miR-145-3p, hsa-miR-3183

microRNA set: TMCC2
